Organism: Homo sapiens
Source: Harmonizome dataset DGIdb Drug Targets 2026
Set type: drug
Association: protein-drug associations by data aggregation and curation
Measurement: association by data aggregation

Genes (7):
ADRB3, ADRA2B, ADRA2C, ADRB1, DRD1, POLK, MAPT

Gene list: RACEPINEPHRINE
Link: https://dgidb.org/results?searchType=drug&searchTerms=RACEPINEPHRINE
